Impaired growth-hormone response to insulin stimulation test
Homo sapiens, Human Phenotype Ontology gene annotations

Failure of growth hormone levels to respond adequately (by increasing) to the insulin tolerance test (ITT).

Identifier: HP:0031079
Parent terms: is a Abnormal response to insulin tolerance test

Genes with this phenotype in their diseases (4):
- LHX4 (LIM homeobox 4): short stature-pituitary and cerebellar defects-small sella turcica syndrome (OMIM:262700)
- OTX2 (orthodenticle homeobox 2): syndromic microphthalmia type 5 (OMIM:610125, 3/3)
- GHRHR (growth hormone releasing hormone receptor): isolated growth hormone deficiency, type 4 (OMIM:618157)
- POU1F1 (POU class 1 homeobox 1): pituitary hormone deficiency, combined, 1 (OMIM:613038, 1/1)
